Compounds and their targets, DGIdb
Organism: Homo sapiens

L-377202: TOP2A (TTD)
FLUOROQUINOLONE: TOP2A (TTD)
ROSOXACIN: TOP2A (TTD)
13-DEOXYADRIAMYCIN HYDROCHLORIDE: TOP2A (TTD)
CAP-7.1: TOP2A (TTD)
DOXORUBICIN-ELUTING BEADS: TOP2A (TTD)
F-14512: TOP2A (TTD)
XR-5944: TOP2A (TTD)
BMY-43748: TOP2A (TTD)
SABARUBICIN: TOP2A (TTD)
GEPOTIDACIN: TOP2A (TTD); CCL18 (inhibitor; ChEMBL)
LOMEFLOXACIN: TOP2A (TTD); EHMT2 (DTC)
Iboctadekin + Doxil: TOP2A (TTD); IL18 (TTD)
ELSAMITRUCIN: TOP2A (TTD); MYC (NCI)
ACLARUBICIN: TOP2A (TTD); SMN1 (NCI); CSF2 (NCI)
PYRAZOLOACRIDINE: TOP2A (TTD); TOP1 (DTC)
TAFLUPOSIDE: TOP2A (TTD); TOP1 (TTD)
DTS-201: TOP2A (TdgClinicalTrial)
CNDO101: TOP2A (TdgClinicalTrial)
ETOPOSIDE TONIRIBATE: TOP2A (TdgClinicalTrial)
13-DEOXYDOXORUBICIN: TOP2A (TdgClinicalTrial)
AEZS-112, ZEN-012: TOP2A (TdgClinicalTrial); TUBB (TdgClinicalTrial); TUBB1 (TdgClinicalTrial)
AMRUBICIN HYDROCHLORIDE: TOP2A (inhibitor; ChEMBL)
AMRUBICIN: TOP2A (inhibitor; ChEMBL)
ETOPOSIDE PHOSPHATE: TOP2A (inhibitor; ChEMBL)
DAUNORUBICIN CITRATE: TOP2A (inhibitor; ChEMBL)
GANCOTAMAB: TOP2A (inhibitor; ChEMBL); ERBB2 (binder; ChEMBL)
ALDOXORUBICIN: TOP2A (inhibitor; ChEMBL, TTD, TdgClinicalTrial)
LYCOBETAINE: TOP2B (DTC); TOP2A (DTC); TOP1 (DTC)
XB-947: TOP2B (TTD)
XK-469: TOP2B (TTD)
RTA 744: TOP2B (TdgClinicalTrial); TOP2A (TdgClinicalTrial)
PAZUFLOXACIN: TOP2B (inhibitor; ChEMBL); TOP2A (inhibitor; ChEMBL)
BERUBICIN HYDROCHLORIDE: TOP2B (inhibitor; ChEMBL); TOP2A (inhibitor; ChEMBL)
BECATECARIN: TOP2B (inhibitor; ChEMBL, TdgClinicalTrial); TOP1 (inhibitor; ChEMBL); TOP2A (inhibitor; ChEMBL, TdgClinicalTrial)
VOSAROXIN: TOP2B (inhibitor; ChEMBL, TdgClinicalTrial); TOP2A (inhibitor; ChEMBL, TTD, TdgClinicalTrial)
ADJUVANT CHEMOTHERAPY: TP53 (CIViC)
MDM2 INHIBITOR AMGMDS3: TP53 (CIViC)
VEGF/VEGFR INHIBITORS: TP53 (CIViC)
REBEMADLIN: TP53 (CIViC, JAX-CKB); MDM2 (JAX-CKB); RB1 (JAX-CKB)
